Organism: Homo sapiens
Source: miEAA, NPInter mature

microRNAs (17):
hsa-miR-3115, hsa-miR-16-2-3p, hsa-miR-92a-1-5p, hsa-miR-365a-3p, hsa-miR-338-3p, hsa-miR-130a-3p, hsa-miR-553, hsa-miR-675-3p, hsa-miR-2115-3p, hsa-miR-22-3p, hsa-miR-4295, hsa-miR-218-2-3p, hsa-miR-711, hsa-miR-552-3p, hsa-miR-454-3p, hsa-miR-205-3p, hsa-miR-195-3p

microRNA set: C20orf96
